Organism: Homo sapiens
Source: Probes & Drugs

Targets (5):
- GSK3A (glycogen synthase kinase 3 alpha): biochemical pActivity 6.15
- GSK3B (glycogen synthase kinase 3 beta): biochemical pActivity 6.15
- MAP2K1 (mitogen-activated protein kinase kinase 1): inhibitor; biochemical pActivity 5.82
- PIM2 (Pim-2 proto-oncogene, serine/threonine kinase): inhibitor; biochemical pActivity 5.67
- STK26 (serine/threonine kinase 26): inhibitor; biochemical pActivity 5.8

Compound: SB-390534
